# sodium:bicarbonate symporter activity

Organism: Drosophila melanogaster
Source: Gene Ontology annotations
Aspect: molecular function
Evidence codes: IBA biological aspect of ancestor; IDA direct assay

Enables the transfer of a solute or solutes from one side of a membrane to the other according to the reaction: Na+(out) + HCO3-(out) = Na+(in) + HCO3-(in).

Genes annotated directly (1):
- Ndae1 (Na[+]-driven anion exchanger 1): enables, IDA PMID:10827195; IBA

Identifier: GO:0008510
Synonyms: sodium:hydrogencarbonate symporter activity
Parent terms: is a solute:sodium symporter activity; is a monoatomic cation:bicarbonate symporter activity
